Compound: PD227690
Species: Homo sapiens
Database: Probes & Drugs

Targets (6):
- FFP: biochemical pActivity 4.3
- GAA (alpha glucosidase): biochemical pActivity 4.65
- KDM4E (lysine demethylase 4E): biochemical pActivity 4.65
- LMNA (lamin A/C): biochemical pActivity 7.35
- MAPT (microtubule associated protein tau): biochemical pActivity 5.07
- PKM (pyruvate kinase M1/2): biochemical pActivity 4.55
